# PMC9538974-JCB 202111137 TableS3.xlsx-AD16 EX527 Up Genes GO BP-Unnamed 88

Organism: Homo sapiens
Source: Enrichr library Rummagene signatures
Set type: gene sets mined from supplementary tables of open-access papers
Resource: https://rummagene.com/

Labelled up (20):
ACACA, AKR1B1, ARFGEF2, AUTS2, CERS2, CERT1, DLG5, GFRA1, GNAQ, HTT, IL17RA, MAP2K2, MEGF10, MYH9, PDLIM5, PLA2G12A, RANBP9, RRAGD, SPON1, TRIM32

Study: PMC9538974
